Relations of Homo sapiens HS3ST2 in MSigDB transcription factor motif sets, through Pathway Commons

HS3ST2 has its expression controlled by AR; ATF1; ATF2; ATF3; ATF4; BACH2; CREB1; EBF2; JUN; NFE2; NFE2L1; PAX4; SMAD3; SP1.